Therapeutic Target Database, successful target

Drugs by highest clinical status
Approved: Ipilimumab; Tremelimumab (modulator)
Phase 3: AK04; KN046
Phase 2: Vudalimab; Lorigerlimab; AK104
Phase 1/2: AGEN1884 (antagonist); Zalifrelimab; BMS-986288; MK-1308
Phase 1: BMS-986249; YH001; AGEN1181; ONC-392; ADG116; XmAb22841; TRemelimumab + MEDI0562 (agonist); MGD019; SI-B003; MEDI5752; ALPN-202; XmAb20717; A337
Investigative: GX-C4; Concatameric CTLA4Ig (modulator); CTLA-4-XTEN (modulator); Del 60 tetramer; YH006; Fucose (inhibitor); Alpha-D-Mannose (inhibitor)

Function: Inhibitory receptor acting as a major negative regulator of T-cell responses. The affinity of CTLA4 for its natural B7 family ligands, CD80 and CD86, is considerably stronger than the affinity of their cognate stimulatory coreceptor CD28.
Class: Immunoglobulin
Synonyms: Cytotoxic T-lymphocyte-associated antigen 4; CTLA-4; CD152
Gene: CTLA4
Target: Cytotoxic T-lymphocyte protein 4 (CTLA-4)
